# PD227358

Organism: Homo sapiens
Source: Probes & Drugs

Targets (7):
- POS-1: biochemical pActivity 4.61
- POLB (DNA polymerase beta): biochemical pActivity 5.05
- FFP: biochemical pActivity 4.4
- IAP: biochemical pActivity 5.24
- FBXO3 (F-box protein 3): biochemical pActivity 4.55
- MEX-5: biochemical pActivity 5.37
- GAA (alpha glucosidase): biochemical pActivity 4.95
